Organism: Homo sapiens
Source: Harmonizome dataset GWAS Catalog SNP-Phenotype Associations
Set type: phenotype
Association: gene-phenotype associations by manual GWAS curation
Measurement: genetic association by data aggregation from genome-wide association and other genetic association studies

Genes (7):
TMEM132D, FAXC, WDR64, MRPS21, SYT6, CSMD1, SEPTIN9

Gene list: Illicit drug use
Link: https://www.ebi.ac.uk/gwas/search?query=Illicit drug use
